Organism: Rattus norvegicus
Source: Gene Ontology annotations
Aspect: biological process
Evidence codes: IEA electronic annotation; ISO sequence orthology; ISS sequence or structural similarity

Genes annotated directly (2):
- Tgfb1 (transforming growth factor, beta 1): involved in, ISS; IEA; ISO
- Usp19 (ubiquitin specific peptidase 19): involved in, ISS; ISO

Genes annotated directly: acts upstream of or within, ISO (4):
Nras, Twist1, Ybx3, Tsc22d3

GO term: negative regulation of skeletal muscle tissue development
Any process that stops, prevents, or reduces the frequency, rate or extent of skeletal muscle tissue development.
Identifier: GO:0048642
Synonyms: down regulation of skeletal muscle development; down-regulation of skeletal muscle development; downregulation of skeletal muscle development
Parent terms: is a negative regulation of striated muscle tissue development; is a regulation of skeletal muscle tissue development
Regulates: negatively regulates skeletal muscle tissue development
